# regulation of cholesterol import

Organism: Bos taurus
Source: Gene Ontology annotations
Aspect: biological process
Evidence codes: ISS sequence or structural similarity

Any process that modulates the rate, frequency or extent of cholesterol import. Cholesterol import is the directed movement of cholesterol into a cell or organelle.

Genes annotated directly (1):
- LAMTOR1 (late endosomal/lysosomal adaptor, MAPK and MTOR activator 1): involved in, ISS

Further genes annotated to more specific terms (1):
APOA2

Identifier: GO:0060620
Parent terms: is a regulation of cholesterol transport
Regulates: regulates cholesterol import
Child terms with annotated genes: negative regulation of cholesterol import (1)
